# long QT syndrome 12

Organism: Xenopus laevis
Source: Alliance of Genome Resources disease annotations
Evidence codes: IEA electronic annotation

A long QT syndrome that has material basis in dominant inheritance of mutation in the SNTA1 gene on chromosome 20q11.21.

Associated genes (2):
- snta1.L (syntrophin, alpha 1 L homeolog): implicated via orthology, IEA based on SNTA1 (Hsa)
- snta1.S (syntrophin, alpha 1 S homeolog): implicated via orthology, IEA based on SNTA1 (Hsa)

Identifier: DOID:0110653
Synonyms: LQT12; SNTA1-RELATED CONDITION
Parent terms: is a autosomal dominant disease; is a long QT syndrome
